Organism: Homo sapiens
Source: miEAA, GO Annotations indirect mature

microRNAs (17):
hsa-miR-101-3p, hsa-miR-135a-5p, hsa-miR-203a-3p, hsa-miR-205-5p, hsa-miR-23b-3p, hsa-miR-30b-5p, hsa-miR-31-5p, hsa-miR-3120-3p, hsa-miR-324-5p, hsa-miR-335-5p, hsa-miR-33a-5p, hsa-miR-33b-5p, hsa-miR-342-3p, hsa-miR-34a-5p, hsa-miR-377-3p, hsa-miR-603, hsa-miR-8485

microRNA set: cellular response to progesterone stimulus (GO:0071393)
